Gene set: activation of GTPase activity (GO:0090630)
Species: Caenorhabditis elegans
Database: WormEnrichr library GO Biological Process GeneRIF Predicted zscore
Set type: genes predicted for the term from their co-expression with genes already linked to it

Genes (200):
acy-1 aex-3 afd-1 agr-1 apb-1 apl-1 ark-1 B0198.3 bam-2 bug-1 C02B10.3 C05E11.3 C11E4.6 C29H12.6 C35E7.4 cbp-1 ccb-1 ccep-290 cdh-9 ceh-48 cest-19 cfi-1 che-3 chts-1 ckk-1
ckr-2 cla-1 clip-1 cnt-2 cpna-5 csnk-1 ctbp-1 daf-1 daf-19 daf-5 ddr-1 ddr-2 dep-1 dgk-1 dgk-3 DH11.5 din-1 dip-2 dpy-21 dsh-1 dyc-1 dyf-2 dyn-1 dys-1 egl-19
egl-2 egl-27 egl-30 ehs-1 ephx-1 F07C6.4 F10E7.9 F26F12.3 F28E10.1 F32B5.7 F33G12.6 F47G4.4 F54C8.6 F54E4.3 F57A8.1 fmil-1 frm-1 frm-3 frm-8 gar-3 gbb-1 gei-8 gfrl-1 gogo-1 gpa-7
gpb-1 grdn-1 grk-1 hda-4 hif-1 hlh-30 hmr-1 inx-1 jac-1 jip-1 jmjd-3.1 jnk-1 jph-1 K05F1.6 K09F5.6 lad-2 ldb-1 let-526 lin-14 lin-17 lin-59 lit-1 lst-6 M02E1.1 M03C11.1
madd-2 magi-1 mapk-15 marc-4 max-1 mbk-2 mfsd-6 mig-10 mig-38 mig-39 miz-1 mvk-1 nca-2 nhl-3 nhr-1 nlr-1 nrx-1 pac-1 pitp-1 pkc-1 plc-1 plx-1 plx-2 pqn-41 pros-1
ptp-1 ptp-3 ptr-5 qui-1 R04E5.8 rbf-1 rgs-1 rgs-6 rpi-2 rpm-1 sad-1 sem-4 set-16 set-19 shn-1 sipa-1 slo-1 sma-9 smp-1 spc-1 spv-1 stn-1 sup-12 sup-37 svop-1
syd-1 syd-2 syg-1 syg-2 T04C9.1 T13H5.1 T14B1.1 T28D6.4 tag-278 ten-1 toca-1 tol-1 ttbk-7 ttx-1 twk-2 unc-1 unc-10 unc-103 unc-13 unc-16 unc-2 unc-26 unc-33 unc-36 unc-41
unc-44 unc-53 unc-70 unc-73 unc-79 unc-80 vab-1 vab-3 W03G11.4 W05H12.1 W06H8.6 wdfy-3 Y39G10AR.11 Y43F8C.3 Y50D7A.8 Y54G2A.26 Y64G10A.7 Y67D8C.9 Y73F8A.5 Y97E10AR.1 zag-1 zfh-2 zfp-1 ZK287.1 zoo-1
